Organism: Homo sapiens
Source: Gene Ontology annotations
Aspect: cellular component
Evidence codes: IEA electronic annotation

Genes annotated directly (1):
- CLN5 (CLN5 lysosomal BMP synthase): located in, IEA

Further genes annotated to more specific terms (178):
ACAN, ACLY, ACP2, ACTR10, ACTR2, ADA2, AGA, AGRN, ANXA2, APOB, ARG1, ARHGAP45, ARSA, ARSB, ASAH1, ATP13A2, AZU1, BCAN, BGN, BPI, C3, C6orf120, CAP1, CBLIF, CCT2,
CCT8, CD1E, CD74, CHID1, CPPED1, CREG1, CSF3, CSPG4, CSPG5, CTSA, CTSB, CTSC, CTSD, CTSF, CTSG, CTSK, CTSL, CTSS, CTSV, CUBN, CYB5R3, DAPK2, DCN, DEFA1, DEFA3,
DNAJC3, DPP7, DSN1, DYNC1H1, ELANE, EPDR1, FABP5, FAF2, FASLG, FMOD, FRK, FTL, FUCA1, FUCA2, GAA, GALC, GALNS, GBA1, GC, GCA, GDI2, GGH, GLA, GLB1, GM2A,
GNS, GPC1, GPC2, GPC3, GPC4, GPC5, GPC6, GRN, GUSB, GYG1, GZMB, HEBP2, HEXA, HEXB, HGSNAT, HPSE, HRNR, HSP90AA1, HSPA8, HSPG2, HYAL1, HYAL4, IDS, IDUA, IFI30,
IMPDH1, IST1, KERA, LAMP2, LGMN, LIPA, LUM, LYZ, MAN2B1, MAN2B2, MANBA, MAPK1, MNDA, MPO, NAAA, NAGLU, NAPRT, NCAN, NEU1, NEU4, NHLRC3, NPC2, NSG1, NSG2, OGN,
OMD, ORM2, PA2G4, PADI2, PDGFRB, PLAC8, PLBD2, PLD3, PPT1, PPT2, PRDX6, PRELP, PRF1, PRKCD, PRSS2, PRSS57, PRTN3, PSAP, PSMD1, PTGES2, PYCARD, PYGB, RETN, RNASE2, RNASE3,
RNASET2, S100A7, SCARB2, SDC1, SDC2, SDC3, SDC4, SDCBP, SERPINA3, SERPINB13, SERPINB3, SGSH, SMPD1, SNRNP70, SPACA7, STK11IP, TCN2, TOLLIP, TPP1, TRAPPC1, TTR, TUBB, TUBB4B, TXNDC5, UNC13D,
VAT1, VCAN, VCP

GO term: vacuolar lumen
The volume enclosed within the vacuolar membrane.
Identifier: GO:0005775
Parent terms: is a intracellular organelle lumen; part of vacuole
Child terms with annotated genes: autophagosome lumen (1); azurophil granule lumen (90); lysosomal lumen (100); autolysosome lumen (1); cytolytic granule lumen (2)
